ELK3 (Homo sapiens): relations recorded in curated interaction databases

ELK3 interacts with ACTR5 (IntAct/BioGRID) [PMID 35140242]; APP (BioGRID) [PMID 21832049]; ARID4B (IntAct/BioGRID) [PMID 35140242]; ASXL1 (BioGRID) [PMID 32683582]; ATXN1 (IntAct/BioGRID) [PMID 35140242]; ATXN1L (IntAct/BioGRID) [PMID 35140242]; BAP1 (IntAct/BioGRID) [PMID 35140242]; BCOR (IntAct/BioGRID) [PMID 35140242]; BCORL1 (IntAct/BioGRID) [PMID 35140242]; BPIFA1 (IntAct/BioGRID) [PMID 32296183]; BRD2 (IntAct/BioGRID) [PMID 35140242]; BRD7 (IntAct/BioGRID) [PMID 35140242]; BRD8 (IntAct/BioGRID) [PMID 35140242]; BRMS1L (IntAct/BioGRID) [PMID 35140242]; CDC37 (IntAct) [PMID 22939624]; CHD6 (IntAct/BioGRID) [PMID 35140242]; CHD7 (IntAct/BioGRID) [PMID 35140242]; CIC (IntAct/BioGRID) [PMID 35140242]; CRK (IntAct/BioGRID) [PMID 26871637]; CTBP1 (IntAct/BioGRID/HPRD) [PMID 10369679, 35140242]; DACH1 (IntAct/BioGRID) [PMID 35140242]; E2F6 (IntAct/BioGRID) [PMID 35140242]; EHMT1 (IntAct/BioGRID) [PMID 35140242]; EHMT2 (IntAct/BioGRID) [PMID 35140242]; ELK1 (HPRD) [PMID 7540136].
ELK3 interacts with ELK4 (HPRD) [PMID 7540136]; EMSY (IntAct/BioGRID) [PMID 35140242]; EP400 (IntAct/BioGRID) [PMID 35140242]; EPDR1 (IntAct/BioGRID) [PMID 35140242]; FOXK1 (IntAct/BioGRID) [PMID 35140242]; FOXP1 (IntAct/BioGRID) [PMID 35140242]; FOXP4 (IntAct/BioGRID) [PMID 35140242]; GABPA (IntAct/BioGRID) [PMID 35140242]; GATAD1 (IntAct/BioGRID) [PMID 35140242]; GMEB2 (IntAct/BioGRID) [PMID 35140242]; GRB2 (IntAct) [PMID 17474147]; GRPEL1 (IntAct/BioGRID) [PMID 35140242]; HAL (IntAct/BioGRID) [PMID 35140242]; HIRA (IntAct/BioGRID) [PMID 35140242]; HIVEP1 (IntAct/BioGRID) [PMID 35140242]; HNRNPL (BioGRID) [PMID 28611215]; ID2 (HPRD) [PMID 10022839]; ING2 (IntAct/BioGRID) [PMID 35140242]; IRF2BP1 (IntAct/BioGRID) [PMID 35140242]; IRF2BP2 (IntAct/BioGRID) [PMID 35140242]; KDM2B (IntAct/BioGRID) [PMID 35140242]; KDM6A (IntAct/BioGRID) [PMID 35140242]; KMT2B (IntAct/BioGRID) [PMID 35140242]; L3MBTL2 (IntAct/BioGRID) [PMID 35140242]; LIN54 (IntAct/BioGRID) [PMID 35140242].
ELK3 interacts with LSAMP (IntAct) [PMID 32814053]; MAPK14 (HPRD) [PMID 11042694]; MAPK8 (HPRD) [PMID 11042694]; MAPK9 (HPRD) [PMID 11042694]; MCRS1 (IntAct/BioGRID) [PMID 35140242]; MEAF6 (IntAct/BioGRID) [PMID 35140242]; MECOM (IntAct/BioGRID) [PMID 35140242]; MGA (IntAct/BioGRID) [PMID 35140242]; MNX1 (IntAct/BioGRID) [PMID 35140242]; MORC4 (IntAct/BioGRID) [PMID 35140242]; MORF4L1 (IntAct/BioGRID) [PMID 35140242]; MYH14 (IntAct/BioGRID) [PMID 35140242]; NCK1 (IntAct) [PMID 17474147]; NCOR2 (IntAct/BioGRID) [PMID 35140242]; NFIA (IntAct/BioGRID) [PMID 35140242]; NFIB (IntAct/BioGRID) [PMID 35140242]; NFIC (IntAct/BioGRID) [PMID 35140242]; NR2C1 (IntAct/BioGRID) [PMID 35140242]; NR2C2 (IntAct/BioGRID) [PMID 35140242]; NUP58 (IntAct) [PMID 32814053]; PAX5 (BioGRID) [PMID 35140242]; PBRM1 (IntAct/BioGRID) [PMID 35140242]; PCGF1 (IntAct/BioGRID) [PMID 35140242]; PCGF6 (IntAct/BioGRID) [PMID 35140242]; PFDN4 (IntAct/BioGRID) [PMID 35140242].
ELK3 interacts with PFDN5 (IntAct/BioGRID) [PMID 32296183]; PHF12 (IntAct/BioGRID) [PMID 35140242]; PHF8 (IntAct/BioGRID) [PMID 35140242]; PIAS1 (IntAct/BioGRID/HPRD) [PMID 15580297, 35140242]; PIAS2 (IntAct/BioGRID) [PMID 35140242]; PIK3R1 (IntAct) [PMID 17474147, 25416956]; POGZ (IntAct/BioGRID) [PMID 35140242]; POLDIP3 (IntAct/BioGRID) [PMID 35140242]; POU2F1 (IntAct/BioGRID) [PMID 35140242]; PRDM16 (IntAct/BioGRID) [PMID 35140242]; PWP1 (IntAct/BioGRID) [PMID 35140242]; RBBP5 (IntAct/BioGRID) [PMID 35140242]; RIGI (BioGRID) [PMID 32513696]; RREB1 (IntAct/BioGRID) [PMID 35140242]; SATB2 (IntAct/BioGRID) [PMID 35140242]; SETD1A (IntAct/BioGRID) [PMID 35140242]; SMCHD1 (IntAct/BioGRID) [PMID 35140242]; SP2 (IntAct/BioGRID) [PMID 35140242]; SP4 (IntAct/BioGRID) [PMID 32296183]; SRF (HPRD) [PMID 7540136]; SUMO2 (IntAct/BioGRID) [PMID 35140242]; SUPT20H (IntAct/BioGRID) [PMID 35140242]; TAF1 (IntAct/BioGRID) [PMID 35140242]; TAF2 (IntAct/BioGRID) [PMID 35140242]; TAF3 (IntAct/BioGRID) [PMID 35140242].
ELK3 interacts with TAF4 (IntAct/BioGRID) [PMID 35140242]; TAF5 (IntAct/BioGRID) [PMID 35140242]; TAF6 (IntAct/BioGRID) [PMID 35140242]; TCF3 (BioGRID/HPRD) [PMID 8918463]; TCF7L2 (IntAct/BioGRID) [PMID 35140242]; TFAM (IntAct/BioGRID) [PMID 35140242]; TLE1 (IntAct/BioGRID) [PMID 35140242]; TOP1 (BioGRID) [PMID 12549820]; TPM4 (IntAct/BioGRID) [PMID 35140242]; TRPS1 (IntAct/BioGRID) [PMID 35140242]; UCHL5 (IntAct/BioGRID) [PMID 35140242, 36328194]; VEZF1 (IntAct/BioGRID) [PMID 35140242]; VPS72 (IntAct/BioGRID) [PMID 35140242]; WIZ (IntAct/BioGRID) [PMID 35140242]; YY1 (IntAct/BioGRID) [PMID 35140242]; ZBTB10 (IntAct/BioGRID) [PMID 35140242]; ZBTB14 (IntAct/BioGRID) [PMID 35140242]; ZEB2 (IntAct/BioGRID) [PMID 35140242]; ZFHX4 (IntAct/BioGRID) [PMID 35140242]; ZHX1 (IntAct/BioGRID) [PMID 35140242]; ZHX2 (IntAct/BioGRID) [PMID 35140242]; ZNF131 (IntAct/BioGRID) [PMID 35140242]; ZNF148 (IntAct/BioGRID) [PMID 35140242]; ZNF217 (IntAct/BioGRID) [PMID 35140242]; ZNF281 (IntAct/BioGRID) [PMID 35140242].
ELK3 interacts with ZNF644 (IntAct/BioGRID) [PMID 35140242]; ZNF746 (IntAct/BioGRID) [PMID 35140242].
ELK3 is in a complex with ELK1 (CORUM) [PMID 7540136]; SRF (CORUM) [PMID 7540136].